TG(16:0/22:6(4Z,7Z,10Z,13Z,16Z,19Z)/22:4(7Z,10Z,13Z,16Z))
Homo sapiens, Harmonizome dataset HMDB Metabolites of Enzymes

Link: http://www.hmdb.ca/metabolites/HMDB44632
Set type: metabolite
Association: protein-metabolite associations by manual literature curation
Measurement: association by literature curation

Genes (34):
PNPLA3, LIPE, APOE, APOA5, CPT2, CETP, CPT1A, APOA1, LIPA, MOGAT2, MTTP, LIPF, CPT1B, DGAT2, MGLL, PLB1, APOA4, CEL, CES1, APOC3, PNLIP, PNLIPRP2, APOB, MOGAT3, DGAT1,
PNLIPRP1, MOGAT1, LIPC, SLC27A1, PNPLA4, CD36, P4HB, LPL, LIPG
